# carnosine metabolic process (GO:0035498)

Organism: Homo sapiens
Source: miEAA, GO Annotations indirect mature

microRNAs (33):
hsa-let-7d-5p, hsa-miR-101-3p, hsa-miR-124-3p, hsa-miR-127-5p, hsa-miR-1304-5p, hsa-miR-149-5p, hsa-miR-196a-5p, hsa-miR-208a-5p, hsa-miR-208b-5p, hsa-miR-2113, hsa-miR-2115-5p, hsa-miR-3140-3p, hsa-miR-3714, hsa-miR-377-5p, hsa-miR-3910, hsa-miR-3928-5p, hsa-miR-4433a-3p, hsa-miR-5010-3p, hsa-miR-506-3p, hsa-miR-582-5p, hsa-miR-6086, hsa-miR-610, hsa-miR-627-5p, hsa-miR-655-5p, hsa-miR-665,
hsa-miR-6806-3p, hsa-miR-6808-5p, hsa-miR-6893-5p, hsa-miR-8060, hsa-miR-8081, hsa-miR-873-5p, hsa-miR-937-5p, hsa-miR-940
